GO term: deactivation of mitotic spindle assembly checkpoint
Species: Schizosaccharomyces pombe
Database: Gene Ontology annotations
Description: A positive regulation of the mitotic metaphase/anaphase transition that results from deactivation of the mitotic spindle assembly checkpoint.
Identifier: GO:1902426
Synonyms: mitotic spindle assembly checkpoint silencing; mitotic spindle assembly deactivation
Parent terms: is a negative regulation of mitotic spindle assembly checkpoint signaling
Aspect: biological process
Evidence codes: IMP mutant phenotype

Genes annotated directly (8):
- dis2 (type 1 serine/threonine-protein phosphatase catalytic subunit Dis2): involved in, IMP PMID:19592249; IMP PMID:21664573; IMP PMID:36006032
- dnt1 (nucleolar protein Dnt1): involved in, IMP PMID:36108046
- klp5 (kinesin-8 family plus-end directed microtubule motor Klp5): involved in, IMP PMID:21664573
- klp6 (kinesin-8 family plus-end directed microtubule motor Klp6): involved in, IMP PMID:21664573
- par1 (serine/threonine protein phosphatase PP2A regulatory subunit B-56 Par1): involved in, IMP PMID:36006032
- par2 (serine/threonine protein phosphatase PP2A regulatory subunit B-56 Par2): involved in, IMP PMID:36006032
- spc7 (outer kinetochore KNL network protein, KNL-1 family member, blinkin, Spc7): involved in, IMP PMID:21664573
- ubc11 (ubiquitin-conjugating enzyme E2-C Ubc11): involved in, IMP PMID:23442800
